Organism: Saccharomyces cerevisiae S288C
Source: Gene Ontology annotations
Aspect: biological process
Evidence codes: IDA direct assay; NAS non-traceable author statement

Genes annotated directly (3):
- LDB16 (Ldb16p): involved in, NAS PMID:26275961
- PHO85 (cyclin-dependent serine/threonine-protein kinase PHO85): involved in, IDA PMID:31678512
- SEI1 (seipin): involved in, NAS PMID:26275961

Complexes and other annotated entities (1):
- Seipin complex: involved in, NAS PMID:26275961

Further genes annotated to more specific terms (61):
ADR1, ARF1, ARF3, ATG18, CBF1, CDC28, CSR1, CYC8, DAP1, DEP1, DGK1, ECM22, ESA1, FAB1, FIG4, FRM2, GIS1, GPT2, GTS1, HSL1, IST2, MDM31, MGA2, MOT3, NEM1,
NPR1, NTE1, OAF1, OPI1, OPY1, ORM1, ORM2, PDR17, PIP2, PKP1, PKP2, RRI1, RSP5, SCH9, SCS2, SCS22, SEC14, SPO7, SPT23, SWE1, TCB1, TCB2, TCB3, TOR1, TSC3,
TUP1, UME6, UPC2, UPS1, UPS2, VAC14, VAC7, VPS74, YEL1, YPK1, YPL062W

GO term: regulation of lipid metabolic process
Any process that modulates the frequency, rate or extent of the chemical reactions and pathways involving lipids.
Identifier: GO:0019216
Synonyms: regulation of lipid metabolism
Parent terms: is a regulation of primary metabolic process
Regulates: regulates lipid metabolic process
Child terms with annotated genes: regulation of fatty acid metabolic process (13); regulation of steroid metabolic process (7); negative regulation of lipid metabolic process (19); positive regulation of lipid metabolic process (24); regulation of lipid biosynthetic process (47); regulation of lipid catabolic process (4); regulation of triglyceride metabolic process (3); regulation of phospholipid metabolic process (32)
